Organism: Homo sapiens
Source: DGIdb

Targets (5):
- AKR1B10 (aldo-keto reductase family 1 member B10): DTC
- GPBAR1 (G protein-coupled bile acid receptor 1): agonist; GuideToPharmacology
- GSK3B (glycogen synthase kinase 3 beta): DTC
- POLB (DNA polymerase beta): inhibitor; GuideToPharmacology
- PTPN1 (protein tyrosine phosphatase non-receptor type 1): DTC

Compound: OLEANOLIC ACID
